Gene set: hsa-miR-371b-5p
Species: Homo sapiens
Database: Harmonizome dataset TargetScan Predicted Conserved microRNA Targets
Link: http://www.targetscan.org/cgi-bin/targetscan/vert_70/targetscan.cgi?mirg=hsa-miR-371b-5p
Set type: microRNA
Association: target gene-microRNA associations predicted using conserved miRNA seed sequences
Measurement: association by computational motif search

Genes (746):
AP1G1 PPP4C MRPS30 TENM3 GPR85 GLG1 XPC THOC3 TBCB WDFY1 MRPL19 AKR1D1 CSDE1 SOX4 RGS13 GCA ZFP14 DRC2 DLGAP2 KDM1A ALDH18A1 PALS1 VPS26C KLF5 VCPKMT
ZNF281 IRF9 TENM4 FNDC3A ZCCHC8 ZCWPW2 HMBOX1 TAB3 VMP1 HPS5 WDR44 SHQ1 CSGALNACT2 GAPT MFSD8 ADAMDEC1 BPNT2 RBMS1 SLC4A1AP HDAC1 PDE12 TKT CCNJ SCAF11 TTC31
RABIF ZFC3H1 ZBED8 GANC ALG6 FSIP1 NETO1 KRR1 TCP11L1 ARAP2 CSK EDEM1 VPS13C NKAPL MSS51 ADRA1D SLC71A2 EN2 TTC14 GNG2 TBK1 ACTN4 ARFIP1 LRRN4CL KRT222
ZMYM1 SNAPC1 TXNDC9 POPDC1 RASSF5 SLC23A2 EXOC4 DHX33 CEP152 MIER3 PI4K2B ADPRH RLF SLAIN1 ZIC2 NHSL3 BLNK TSNAX PRUNE1 PKNOX2 TOPORS SNX13 DLG4 RIMKLB VIP
SPIN1 TMEFF1 SPTLC2 NDUFC2-KCTD14 FBLN7 USP45 MSANTD3-TMEFF1 NMNAT2 RC3H1 UBR7 ZNF280D CACNA1D NFIX PDE5A RASGRP3 TMEM163 EEF1A1 KCTD14 DBR1 ELMOD1 CYP2B6 HP1BP3 HOOK1 ABI3BP DIPK1A
HACD2 USP33 SURF4 XIAP DIAPH2 COX15 TWF1 FNBP4 FKBP4 ARHGEF7 SHOC2 PLAC1 XPO1 CLK4 RPE CSNK1E PAPSS2 TFAP2C SMYD1 UBAP2 SYNM SP2 PABPC5 TPMT DNAAF10
SNX30 RASSF8 JAK2 TMF1 KRIT1 ZNF624 ARHGAP35 PRR7 LRP2 CEP85L KCNB1 IKZF4 SGTB CDK2 ST3GAL5 LAMP2 MAFB AK4 BHLHE41 UBAP1 CD226 MBD2 TLCD4 ARHGAP21 MCOLN3
RBM15 TOB1 PRSS12 TFAP4 AEBP2 TENM2 NEDD4 GRM3 GNB4 TMED5 FBP1 PLEKHH2 M6PR ZFAND3 DCUN1D5 PAM TXNDC16 ATXN7 ANKRD33B ELOVL2 ZC3H6 AFAP1L2 GRAMD1C SEZ6L2 ADRA1A
KIDINS220 SLC41A1 BRD2 PSMA8 ZNF830 UTP6 SLC35E2A CTPS2 PTPN5 BAHD1 SSX2IP RNPS1 ABHD2 EIF4G2 FKBP3 GUCY1A2 WAC RBBP4 IPO5 PLEKHF2 DHX58 PSTPIP2 PURB LMO7 TMEM167B
MOSPD2 RBL1 RLIM GFI1B ENPP4 CDC7 SLC60A2 DENND1B KIAA1191 TMEM33 COL1A1 GTF2F2 CCDC152 SPATA6L RIMKLA MYCN LEPROTL1 LUC7L3 TENT5C KSR2 SPATA2 USP7 PHTF2 DCUN1D1 CPLANE1
SLCO3A1 MTR XXYLT1 SOX2 ZCCHC14 F3 DLX1 ILF3 KMT2C CASZ1 YIPF6 HNRNPF BRIP1 CLDN12 CELF1 BTG3 PLEKHG1 CA5B SLC25A27 ZMYM2 UCK2 ARLN UBE2K TNRC6A ISL1
KREMEN1 PTPRG DBT SAR1A MYO5C CLASP1 CYP1B1 MSL3 ANKRD6 RNF8 NFIA MIA3 CD274 EIF2S3 TRAPPC2 DPYSL3 PIK3C2B RAP1A NR2C1 USP2 C1QTNF7 HMGN2 DCC TXNIP LARP4
STC2 ZC3H18 RAB11A CDADC1 PM20D2 EIF4A1 YPEL2 LBH VGLL3 TASOR LTN1 NOLC1 NABP1 MRFAP1 CERK PLRG1 TM9SF3 SFR1 WTAP RNF125 BTBD7 GDAP2 GABPA SLC37A3 CDK12
FAM217B B4GALT5 SRSF3 NTF4 LIN52 SCN9A PLAG1 PDE4DIP MGAT4A INPP1 PDIK1L CYB5D2 NRAS ILRUN ELOVL7 CYRIA NAA25 ALKBH5 PPM1E MCUR1 ZBTB44 KPNA3 YTHDF3 RREB1 ERC2
TRAF3 ELL FBXL5 PSMC3IP PRPF40A PPM1A CHST2 DAZAP2 RNF44 SIPA1L2 SCAI ZNF286A TBX15 RBPMS SMAD7 SLC37A2 STRADA SRSF6 TSPAN31 PROSER2 SSH2 CDH1 MALT1 ZNF286B STEAP4
ATXN7L1 ORC2 FBXO28 LMTK2 ARID4A PCLAF CAPZA2 MTPN CNEP1R1 PSIP1 RER1 EPS15 NOL4 DCAF17 GLOD4 FOXK1 SOX9 LRIG1 YAF2 BLOC1S5 PMEPA1 PHLPP2 PKDREJ VCP UGT1A3
UGT1A1 UGT1A7 CLSPN UGT1A4 UGT1A10 UGT1A8 WDFY2 JAK1 UGT1A9 UGT1A5 CCER1 UGT1A6 EFCAB14 IRF4 FGF14 FOXP2 STXBP5L GSE1 CCSAP PRTG ATP10D MAPK1IP1L CELF2 LENG8 VASH2
TMC7 ERBB4 CDC42SE2 MTHFD2 INTS6 FOXK2 DNAL1 MID2 NAA40 SCN2B SCN2A SATB2 RELB SBNO1 FAM199X DCLK1 RASGEF1B TEX12 BLCAP ITGB8 SH3BGRL2 GOPC SMIM21 MYLK3 ALAD
TSEN15 HNRNPA3 ATP6V1A PGCKA1 SH3GLB1 PRKRIP1 PANK1 SCLT1 TCEANC2 HNRNPA2B1 UHMK1 CTBP2 CSRNP3 TXNDC5 VPS37D TLCD5 CUL3 MDGA2 LHX1 RAP2C REEP3 C2orf69 MOB3B N4BP2 SAMD12
NAV1 ZNF469 AP2B1 PDAP1 TAF5L NFYB SCUBE3 C1orf52 PEX7 MAF ZNF516 CYLD GRIA2 LRCH2 AXIN2 GAB3 TSHZ2 SLC35A5 MLEC STRIP2 NPLOC4 RORA SLC7A1 RANBP10 NAA50
NRF1 AMOT ITGA10 HAPLN1 B4GALT6 MARCHF5 ZBTB39 RANBP6 BCL9 CUX1 ELAVL2 RHO TCF7 MRTFB SPTBN1 FBXO40 PHLDA1 H2AJ PAPOLG ACVR1B ACSL3 PHF21A CENPBD1P DMAC1 STIM1
SERPINB8 TRIM33 CDK14 ACVR1C LRRTM3 PDCD7 UBN2 NECAB1 SIKE1 C3orf80 MYSM1 ZKSCAN8 SPATA18 MYRF UBR2 FUT8 GORASP2 KLHL15 MME ZNF697 WSCD1 POLR2M SCD GCOM1 SLC9A2
CDK4 TRPS1 SLC4A4 MIER1 ANKRD40 LYRM7 TFAP2B ENTPD7 ITPR2 ST8SIA4 ANKRD45 SYT4 ZNF652 TMEM260 ZNRF1 ZCCHC24 SMIM15 TP63 ST3GAL2 AKIRIN1 PKN2 PARM1 DTX3L ZNF395 TENT4B
CFL2 RAD23B TRERF1 PPARGC1A HOXA3 BCORL1 AGFG1 THSD7A CACNG4 ZC3H12B ENOSF1 STX11 SLC30A4 RUNX1 NXPE3 RIMS1 FZD3 ZMYM6 PLEKHA1 RPS6KA6 ZXDC XPR1 FIGNL2 SYT11 VHL
PTEN GCC2 GFPT1 KCND2 DKK3 PTP4A2 NDFIP1 INSR NUDT4 NFIB SPAG9 TIA1 ABCD2 ABL2 E2F2 CCSER2 TMEM106B STX7 TRA2B CDC27 SP3 RFWD3 FOXE1 BMPR2 EPHB2
ARHGAP5 PALM2AKAP2 PPP2R5C CALCRL OLA1 FAM107B MMP16 TNKS PPP1R8 GNA13 DENR FOXO3 PAIP2B CBFB DACT3 HDAC2 HELZ ARHGAP29 MBNL2 EYA4 PTP4A1 WDR37 MYT1L CLEC5A SENP1
MS4A2 PTGFRN HOOK3 CPD ZNF436 TTC33 DDX6 TEAD1 SCAMP1 CREBRF OPRK1 UBXN7 OSTM1 SAMD4A IPPK VCPIP1 ATP2B2 KPNA4 LPP CNOT6L DCP2 GNAI3 MAP4 C1GALT1 CSNK1G1
SMAD4 CLMN PHF20L1 TET3 SLC8A1 SLC5A3 SYNJ2BP GABRB3 ENAH SGCD GRK3 MCTS1 PDK3 KIF3A ARHGAP19 SLC25A36 AGPS KCMF1 ANKH CDR2L ANTXR2 KLHL3 ST8SIA1 MON2 ILDR2
TTC39C MAP9 ATPAF1 PKHD1 NR5A2 METTL8 RIMS4 SH3PXD2A OPHN1 SAMD8 SMC1A FAM20B C1orf21 TAL1 TIMP3 IRAK3 GRIP2 NUFIP2 PIK3C2A RIC3 HIPK2 HDX TFCP2L1 STK40 GPR180
LPGAT1 CCNT2 KLF3 PTGR3 CREB5 PIP4K2B PHF14 FERMT1 CYP26B1 NEDD4L PURA ZFX VAPA PLEKHA2 CREBZF FUT9 CBX5 NF2 BCL2L2 TARDBP CACNA1E
